Streptomyces caelestis: curated Gene Ontology annotations
Source: UniProt-GOA
Evidence codes: IDA direct assay

N-methyltransferase activity (molecular function, GO:0008170)
- E9JES0 (Methyltransferase domain-containing protein): enables, IDA PMID:24166757
